GO term: phosphoric diester hydrolase activity
Species: Pseudomonas aeruginosa PAO1
Database: Gene Ontology annotations
Description: Catalysis of the hydrolysis of a phosphodiester to give a phosphomonoester and a free hydroxyl group.
Identifier: GO:0008081
Parent terms: is a phosphoric ester hydrolase activity
Child terms with annotated genes: cyclic-nucleotide phosphodiesterase activity (5); phosphodiesterase I activity (1); C-type glycerophospholipase activity (3); D-type glycerophospholipase activity (3); RNA 2',3'-cyclic 3'-phosphodiesterase activity (1); [acyl-carrier-protein] phosphodiesterase activity (1); glycerophosphodiester phosphodiesterase activity (4); protein adenylylhydrolase activity (1); glycerophosphocholine phosphodiesterase activity (2); glycerophosphoinositol glycerophosphodiesterase activity (2); cyclic-guanylate-specific phosphodiesterase activity (22); phosphoribosyl 1,2-cyclic phosphate phosphodiesterase activity (2)
Aspect: molecular function
Evidence codes: IBA biological aspect of ancestor; IDA direct assay; IEA electronic annotation

Genes annotated directly (3):
- atsA (arylsulfatase): enables, IDA PMID:19554727
- PA4792 (hypothetical protein): enables, IEA; IBA
- crc (catabolite repression control protein): enables, IBA

Genes annotated directly: enables, IEA (9):
glnD glpQ ligT PA2352 PA2572 PA2990 PA3372 PA4108 PA4781

Further genes annotated to more specific terms (32):
cca, morA, PA0861, PA5295, PA0285, PA4929, plcB, pqqB, PA3258, PA1433, PA5089, PA5017, plcH, plcN, PA3825, PA0574, PA3727, mucR, PA3311, cpdA, PA2200, rocR, PA2567, PA4353, PA5442,
PA2133, PA1865, pldA, bifA, PA0575, fimX, arr
